Organism: Homo sapiens
Source: Enrichr library Orphanet Augmented 2021
Set type: genes associated with a disease
Resource: http://www.orphadata.org/

Genes (101):
- NDUFB7 (NADH:ubiquinone oxidoreductase subunit B7)
- CYC1 (cytochrome c1)
- NELFE (negative elongation factor complex member E)
- PRPF31 (pre-mRNA processing factor 31)
- CHMP1A (charged multivesicular body protein 1A)
- COPE (coat protein complex I subunit epsilon)
- GRWD1 (glutamate rich WD repeat containing 1)
- MIF (macrophage migration inhibitory factor)
- NUBP2 (NUBP iron-sulfur cluster assembly factor 2, cytosolic)
- CCDC124 (coiled-coil domain containing 124)
- RRP9 (ribosomal RNA processing 9, U3 small nucleolar RNA binding protein)
- ZNHIT2 (zinc finger HIT-type containing 2)
- NOC2L (NOC2 like nucleolar associated transcriptional repressor)
- MCRS1 (microspherule protein 1)
- PUF60 (poly(U) binding splicing factor 60)
- GTF3C5 (general transcription factor IIIC subunit 5)
- STOML2 (stomatin like 2)
- MRPS2 (mitochondrial ribosomal protein S2)
- CTU2 (cytosolic thiouridylase subunit 2)
- MRPS34 (mitochondrial ribosomal protein S34)
- MLF2 (myeloid leukemia factor 2)
- GPS1 (G protein pathway suppressor 1)
- MRPL12 (mitochondrial ribosomal protein L12)
- RPL8 (ribosomal protein L8)
- DDX56 (DEAD-box helicase 56)
- STRA13
- GET3 (guided entry of tail-anchored proteins factor 3, ATPase)
- PSMB6 (proteasome 20S subunit beta 6)
- TIMM13 (translocase of inner mitochondrial membrane 13)
- ADRM1 (ADRM1 26S proteasome ubiquitin receptor)
- SGTA (small glutamine rich tetratricopeptide repeat co-chaperone alpha)
- THAP4 (THAP domain containing 4)
- POLR2E (RNA polymerase II, I and III subunit E)
- URM1 (ubiquitin related modifier 1)
- POP7 (POP7 ribonuclease P/MRP subunit)
- RPUSD1 (RNA pseudouridine synthase domain containing 1)
- TARBP2 (TARBP2 subunit of RISC loading complex)
- SCAMP3 (secretory carrier membrane protein 3)
- UQCRC1 (ubiquinol-cytochrome c reductase core protein 1)
- NOC4L (nucleolar complex associated 4 homolog)
- GPAA1 (glycosylphosphatidylinositol anchor attachment 1)
- APRT (adenine phosphoribosyltransferase)
- WDR46 (WD repeat domain 46)
- RUVBL2 (RuvB like AAA ATPase 2)
- USP5 (ubiquitin specific peptidase 5)
- POLDIP2 (DNA polymerase delta interacting protein 2)
- PRMT1 (protein arginine methyltransferase 1)
- TSSC4 (tumor suppressing subtransferable candidate 4)
- POLD2 (DNA polymerase delta 2, accessory subunit)
- PSMC3 (proteasome 26S subunit, ATPase 3)
- HSPBP1 (HSPA (Hsp70) binding protein 1)
- TUFM (Tu translation elongation factor, mitochondrial)
- ARMC6 (armadillo repeat containing 6)
- SNRPB (small nuclear ribonucleoprotein polypeptides B and B1)
- TMEM147 (transmembrane protein 147)
- PTGES2 (prostaglandin E synthase 2)
- TBL3 (transducin beta like 3)
- RBM42 (RNA binding motif protein 42)
- MRPS26 (mitochondrial ribosomal protein S26)
- SSNA1 (SS nuclear autoantigen 1)
- EEF1D (eukaryotic translation elongation factor 1 delta)
- PES1 (pescadillo ribosomal biogenesis factor 1)
- FASTKD4 (FASTK mitochondrial RNA regulator 4)
- MRPS18A (mitochondrial ribosomal protein S18A)
- MLST8 (MTOR associated protein MLST8)
- EXOSC4 (exosome component 4)
- LSM4 (LSM4 homolog, U6 small nuclear RNA and mRNA degradation associated)
- EIF3I (eukaryotic translation initiation factor 3 subunit I)
- PSMA7 (proteasome 20S subunit alpha 7)
- YIF1A (Yip1 interacting factor homolog A, membrane trafficking protein)
- ZNRD2 (zinc ribbon domain containing 2)
- TRMT61A (tRNA methyltransferase 61A)
- PSMD8 (proteasome 26S subunit, non-ATPase 8)
- NTMT1 (N-terminal Xaa-Pro-Lys N-methyltransferase 1)
- ATG101 (autophagy related 101)
- WDR18 (WD repeat domain 18)
- PPP1CA (protein phosphatase 1 catalytic subunit alpha)
- EIF5A (eukaryotic translation initiation factor 5A)
- DDX49 (DEAD-box helicase 49)
- MRPL4 (mitochondrial ribosomal protein L4)
- LMAN2 (lectin, mannose binding 2)
- GFUS (GDP-L-fucose synthase)
- PSMC4 (proteasome 26S subunit, ATPase 4)
- MRPL38 (mitochondrial ribosomal protein L38)
- FARSA (phenylalanyl-tRNA synthetase subunit alpha)
- SLC52A2 (solute carrier family 52 member 2)
- PUSL1 (pseudouridine synthase like 1)
- IFRD2 (interferon related developmental regulator 2)
- CD2BP2 (CD2 cytoplasmic tail binding protein 2)
- PPP2R1A (protein phosphatase 2 scaffold subunit Aalpha)
- PSMD4 (proteasome 26S subunit ubiquitin receptor, non-ATPase 4)
- MRPL28 (mitochondrial ribosomal protein L28)
- NDUFB11 (NADH:ubiquinone oxidoreductase subunit B11)
- NHP2 (NHP2 ribonucleoprotein)
- HSD17B10 (hydroxysteroid 17-beta dehydrogenase 10)
- ZNF593 (zinc finger protein 593)
- DGCR6L (DiGeorge syndrome critical region gene 6 like)
- BOP1 (BOP1 ribosomal biogenesis factor)
- EXOSC5 (exosome component 5)
- AAMP (angio associated migratory cell protein)
- AURKAIP1 (aurora kinase A interacting protein 1)

Gene list: 8q24.3 microdeletion syndrome ORPHA:508488
